Relations of Homo sapiens HAVCR2 in MSigDB transcription factor motif sets, through Pathway Commons

HAVCR2 has its expression controlled by PAX2.